Paget disease of bone 3
Homo sapiens, Alliance of Genome Resources disease annotations

A Paget's disease of bone that has material basis in heterozygous mutation in the SQSTM1 gene on chromosome 5q35.

Identifier: DOID:0081366
Synonyms: Paget's disease of bone 3; PDB3
Parent terms: is a autosomal dominant disease; is a Paget disease of bone
Evidence codes: IAGP association of genotype and phenotype

Associated genes (1):
- SQSTM1 (sequestosome 1): implicated, IAGP
